DNA N-glycosylase activity
Homo sapiens, miEAA, miRPathDB GO Molecular function mature

microRNAs (1):
- hsa-miR-6824-5p
